regulation of protein autoubiquitination (GO:1902498)
Homo sapiens, miEAA, GO Annotations indirect mature

microRNAs (37):
hsa-miR-1262, hsa-miR-1343-3p, hsa-miR-181a-5p, hsa-miR-186-5p, hsa-miR-21-5p, hsa-miR-25-3p, hsa-miR-3074-5p, hsa-miR-3133, hsa-miR-32-5p, hsa-miR-335-5p, hsa-miR-363-3p, hsa-miR-367-3p, hsa-miR-3944-5p, hsa-miR-4325, hsa-miR-4504, hsa-miR-4700-3p, hsa-miR-4701-3p, hsa-miR-4744, hsa-miR-4773, hsa-miR-508-5p, hsa-miR-548q, hsa-miR-6512-3p, hsa-miR-661, hsa-miR-6720-5p, hsa-miR-6736-5p,
hsa-miR-6742-3p, hsa-miR-6776-5p, hsa-miR-6783-3p, hsa-miR-6849-3p, hsa-miR-7152-5p, hsa-miR-7156-3p, hsa-miR-766-3p, hsa-miR-7703, hsa-miR-8083, hsa-miR-92a-3p, hsa-miR-92b-3p, hsa-miR-93-5p
